LTK
Homo sapiens, Harmonizome dataset KEA Substrates of Kinases

leukocyte receptor tyrosine kinase. The protein encoded by this gene is a member of the ros/insulin receptor family of tyrosine kinases. Tyrosine-specific phosphorylation of proteins is a key to the control of diverse pathways leading to cell growth and differentiation. Multiple transcript variants encoding different isoforms have been found for this gene. [provided by RefSeq, Oct 2008] (NCBI Entrez Gene Database, 4058)

Link: http://www.ncbi.nlm.nih.gov/gene/4058
Set type: kinase
Association: substrate-kinase associations from low-throughput or high-throughput phosphoproteomics data
Measurement: association by data aggregation

Genes (1):
LTK
